microRNA set: 3'-5' RNA helicase activity (GO:0034458)
Species: Mus musculus
Database: miEAA, GO Annotations indirect mature

microRNAs (12):
- mmu-miR-297a-5p
- mmu-miR-297b-3p
- mmu-miR-301b-3p
- mmu-miR-3074-1-3p
- mmu-miR-466a-3p
- mmu-miR-466d-3p
- mmu-miR-466e-3p
- mmu-miR-466n-3p
- mmu-miR-467f
- mmu-miR-467g
- mmu-miR-669f-3p
- mmu-miR-669m-3p
